Gene set: Fever of unknown origin
Species: Homo sapiens
Database: Enrichr library PheWeb 2019
Set type: genes mapped to variants associated with a trait
Resource: http://pheweb.sph.umich.edu/

Genes (22):
- MED4 (mediator complex subunit 4)
- SLC25A51 (solute carrier family 25 member 51)
- FAM135B (family with sequence similarity 135 member B)
- FASTKD4 (FASTK mitochondrial RNA regulator 4)
- TENM3 (teneurin transmembrane protein 3)
- DCAF10 (DDB1 and CUL4 associated factor 10)
- RP11-613M10.9
- CTNNA2 (catenin alpha 2)
- PCSK2 (proprotein convertase subtilisin/kexin type 2)
- PIK3C3 (phosphatidylinositol 3-kinase catalytic subunit type 3)
- EGLN3 (egl-9 family hypoxia inducible factor 3)
- ZNF717 (zinc finger protein 717)
- SLC38A5 (solute carrier family 38 member 5)
- ZBTB40 (zinc finger and BTB domain containing 40)
- TLE4 (TLE family member 4, transcriptional corepressor)
- GRM4 (glutamate metabotropic receptor 4)
- MREG (melanoregulin)
- PRKRA (protein activator of interferon induced protein kinase EIF2AK2)
- ETV4 (ETS variant transcription factor 4)
- EXOSC3 (exosome component 3)
- PDHA2 (pyruvate dehydrogenase E1 subunit alpha 2)
- NHERF2 (NHERF family PDZ scaffold protein 2)
